heart trabecula morphogenesis
Sus scrofa, Gene Ontology annotations

The process of shaping a trabecula in the heart. A trabecula is a small, often microscopic, tissue element in the form of a small beam, strut or rod, which generally has a mechanical function. Trabecula are usually but not necessarily, composed of dense collagenous tissue.

Identifier: GO:0061384
Parent terms: is a trabecula morphogenesis
Child terms with annotated genes: ventricular trabecula myocardium morphogenesis (6); heart trabecula formation (4)
Aspect: biological process
Evidence codes: IEA electronic annotation

Genes annotated directly (3):
- NOTCH1 (notch receptor 1): involved in, IEA
- BMP7 (bone morphogenetic protein 7): involved in, IEA
- S1PR1 (sphingosine-1-phosphate receptor 1): involved in, IEA

Further genes annotated to more specific terms (9):
- ADGRG6 (adhesion G protein-coupled receptor G6)
- BMP10 (bone morphogenetic protein 10)
- DLL4 (delta like canonical Notch ligand 4)
- ENG (endoglin)
- FOXH1 (forkhead box H1)
- HEY2 (hes related family bHLH transcription factor with YRPW motif 2)
- MED1 (mediator complex subunit 1)
- RBP4 (retinol binding protein 4)
- TGFBR1 (transforming growth factor beta receptor 1)
